# Schindler disease type 1

Organism: Xenopus laevis
Source: Alliance of Genome Resources disease annotations
Evidence codes: IEA electronic annotation

A Schindler disease characterized by infantile onset of neuroaxonal dystrophy that has material basis in homozygous or compound heterozygous mutation in the NAGA gene on chromosome 22q13.2.

Associated genes (2):
- naga.L (N-acetylgalactosaminidase, alpha- L homeolog): implicated via orthology, IEA based on NAGA (Hsa)
- naga.S (N-acetylgalactosaminidase, alpha- S homeolog): implicated via orthology, IEA based on NAGA (Hsa)

Identifier: DOID:0112318
Synonyms: Alpha-Galactosidase B Deficiency; Alpha-Galnac Deficiency, Schindler Type; Alpha-N-acetylgalactosaminidase deficiency, type 1; Alpha-N-Acetylgalactosaminidase Deficiency, Type I; Angiokeratoma Corporis Diffusum-Glycopeptiduria; Galb Deficiency
Parent terms: is a Schindler disease; is a neuroaxonal dystrophy
